# Endothelial cell, Bladder mucosa

Organism: Mus musculus
Source: CellMarker 2.0
Tissue: Bladder mucosa
Condition: normal

Marker genes (1):
- Pecam1 (platelet/endothelial cell adhesion molecule 1): experiment (PMID 33953164)

Cell Ontology: CL:0000115
Papers: Single-cell analysis reveals urothelial cell heterogeneity and regenerative cues following cyclophosphamide-induced bladder injury. Cell death & disease 2021 (PMID 33953164)
